Gene list: BL1039 (RCOR1)
Species: Homo sapiens
Database: Harmonizome dataset NURSA Protein Complexes
Set type: protein complex
Association: protein-protein complex associations by identification of protein in complex recovered using IP-MS
Measurement: protein complex by immuno-precipitation followed by mass spectrometry

Genes (303):
ABCF1, ACTG1, ACTR5, ADAM22, ADNP, AHNAK, ALYREF, API5, ARHGEF11, BRCC3, BRD7, BRD8, C12orf43, CAPRIN1, CASP8AP2, CBX1, CBX3, CBX8, CCDC6, CCT5, CCT7, CDK3, CDK9, CHD4, CHD8,
CIZ1, CKAP5, CLASP1, CLASP2, CLTC, COPZ1, CPSF1, CSNK1A1, CSNK2A1, CSNK2A2, CTBP1, CTBP2, CXXC1, DCD, DDB1, DDX17, DDX24, DDX3X, DDX3Y, DDX5, DDX52, DIDO1, DKC1, DNTTIP1, DSN1,
DSP, DYNC1H1, EEF1A1, EEF1A2, EEF1D, EHMT2, EIF2S1, EIF4A2, EIF5B, ELF2, ELOA, ELOC, EPRS1, EWSR1, EXOSC6, FIP1L1, FLNA, FTH1, FTL, GARNL3, GATAD2A, GATAD2B, GNL3L, GSE1, GTF2I,
GTF3C1, GTF3C2, H1-1, H1-10, H1-3, H2AC25, H2BC21, HCFC1, HDAC1, HDAC2, HELLS, HLTF, HMG20A, HMG20B, HMGA1, HNRNPA1, HNRNPA2B1, HNRNPA3, HNRNPAB, HNRNPC, HNRNPD, HNRNPK, HNRNPR, HNRNPU, HSP90AA1,
HSPA1B, HSPA1L, HSPA5, HSPA6, HSPA8, HSPA9, HSPB1, HSPD1, ILF2, INO80, INO80E, INTS12, IPO8, IQGAP1, JUNB, KANK3, KANSL3, KDM1A, KIAA1191, KIF23, KPNA2, L3MBTL3, LMNA, MAD1L1, MATR3,
MBD2, MCM4, MCM7, MCRS1, MED10, MED15, MED21, MED23, MED31, MKI67, MRE11, MSL3, MYH9, NAT10, NCOR1, NELFB, NFATC2IP, NFRKB, NHP2, NOL4, NOL4L, NOLC1, NONO, NOP56, NPAT,
NPM1, NUMA1, NUP153, PARP1, PCBP1, PCBP2, PCBP3, PHF21A, PHF3, PHF6, PHF8, PNO1, POLDIP3, POLR1B, POLR1C, POLR1G, POLR2A, POLR2E, POLR2H, PPIB, PPP1CC, PPP1R10, PPP2CA, PRC1, PRDM2,
PRDX1, PRKDC, PRPF19, PRPF40A, PRPF8, PRRC2A, PUF60, PYM1, QKI, RACGAP1, RAD50, RAD51AP1, RAN, RANBP2, RANGAP1, RAVER1, RBM39, RCOR1, RCOR3, REST, RFC2, RFC3, RFC4, RFC5, RGPD3,
RIF1, RING1, RPL11, RPL15, RPL17P39, RPL21, RPL6, RPL7, RPL8, RPL9, RPLP0, RPRD2, RPS2, RPS3, RPS3A, RPS4Y1, RPS6, RPS7, RPS8, RREB1, RTRAF, RUVBL1, RUVBL2, S100A9, SAMD1,
SARNP, SCAF8, SEC16A, SEPTIN10, SEPTIN2, SEPTIN6, SEPTIN7, SEPTIN8, SEPTIN9, SET, SF3B2, SFMBT1, SFPQ, SIGLEC1, SIPA1, SMC1A, SNRNP200, SNRPE, SNRPN, SP2, SPEN, SPTAN1, SPTBN1, SRP14, SRP19,
SRSF7, SYMPK, SYNCRIP, TAF10, TAF6, TAF8, TAF9, TBL3, TCOF1, TERF2IP, TK1, TMEM121, TMPO, TOP1, TOP2A, TOP2B, TOX4, TP53BP1, TPM2, TPR, TRIM28, TUBA1B, TUBA1C, TUBA3E, TUBB,
TUBB2B, TUBB3, TUBB4B, U2AF1, U2AF2, UBA52, UBAP2L, UBQLN1, UBQLN4, UBTF, USP39, UTP4, VIM, WDR5, WIZ, XPO1, XRCC1, XRCC5, XRCC6, YTHDC2, ZBTB35, ZMYM2, ZMYM3, ZMYND8, ZNF217,
ZNF516, ZNF592, ZSCAN21
